# proliferative

Organism: Homo sapiens
Source: Harmonizome dataset Phosphosite Textmining Biological Term Annotations
Set type: biological term
Association: protein-biological term associations by occurrence of biological term in abstracts of publications describing phosphosite on protein
Measurement: association by text-mining

Genes (160):
ABL1, AKT1, AKT1S1, ALK, ARHGAP5, ATF2, ATM, AURKA, AXIN1, BAD, BCL2, BLK, BTG2, CALD1, CAMK2A, CCND1, CCNE1, CD19, CDC25C, CDK1, CDK2, CDK6, CDKN1A, CDKN1B, CDKN2A,
CDX2, CEACAM1, CEBPB, CENPA, CHEK1, CHEK2, CHUK, CKAP4, CREB1, CREM, CRKL, CSF1R, CSF2RB, CSF3R, CTNNB1, CUL5, DNMT1, DYRK1A, EGFR, EIF2AK2, EIF4EBP1, ELAVL1, ENG, EPHA3, EPOR,
ERBB2, ESR1, EZH2, FADD, FGFR1, FLT1, FOS, FOXO3, FYN, GAB2, GATA4, GJA1, GMNN, GRB2, GSK3A, GSK3B, H2AX, H3C1, HCLS1, HSP90AA1, HSP90AB1, HSPA1A, ID2, IFNAR2, IGF1R,
IKBKG, IKZF1, IL4R, IL9R, IRS1, JAK1, JAK2, JUN, KIT, LATS1, LRP1, MAP2K1, MAPK1, MAPK14, MAPK3, MAPK7, MDM4, MITF, MMP14, MOB1B, MPL, MTOR, MYC, MYOD1, NCOA3,
NDRG1, NEDD9, NF2, NFKBIA, NPM1, NR3C1, NR4A1, OLIG2, OSMR, PDGFRA, PDGFRB, PDHA1, PDPK1, PGR, PGRMC1, PLD2, PML, POLR2A, PPP1CA, PPP2R5B, PRKCA, PRKD1, PRL, PTEN, PTK2,
PTMA, PTPRJ, PXN, RAF1, RB1, RBL2, RELA, RPS6, RPS6KA1, RPS6KA5, RPS6KB1, RUNX3, RXRA, SHC3, SMAD1, SMAD2, SMAD3, SRC, STAT1, STAT2, STAT3, STAT4, STAT5A, STK3, STK4,
STMN1, TAL1, TERT, TOB1, TOB2, TP53, TP63, TSC2, VASP, YAP1
